Fibroblastic Reticular Cell (FRC), spleen
Homo sapiens, Human Reference Atlas ASCT+B tables

Located in: Superficial Zone; Inner PALS; Outer PALS
Organ: spleen
References: https://doi.org/10.1111/imm.12469; https://doi.org/10.1038/s41467-019-09728-3; O’Malley, Dennis P., Tracy I. George, Attilio Orazi, and Susan L. Abbondanzo. 2009. Benign and Reactive Conditions of Lymph Node and Spleen. American Registry of Pathology. https://doi.org/10.55418/9781933477060.; https://doi.org/10.55418/9781933477060.

Gene markers (16):
CD74+, DSC2+, BST1+, CXCL13+, MFGE8+, CCL19+, CCL21+, CTSS+, IL7+, ENPP2+, CLU+, DCN+, CXCL9+, CFB+, C3+, MADCAM1+

Protein markers (10):
MAd-CAM-1+/-, CXCL13+, CD90+, Smooth Muscle Actin+/-, CD105+, CCL19+, CD271+, MAd-CAM-1+, CCL21+, CD141+
